myofibrillar myopathy 11
Homo sapiens, Rat Genome Database disease ontology annotations

A myofibrillar myopathy that is characterized by onset of slowly progressive proximal muscle weakness in the first decade of life and that has material basis in homozygous or compound heterozygous mutation in the UNC45B gene on chromosome 17q11.

Identifier: DOID:0081338
Synonyms: congenital myopathy with eccentric cores; MFM11
Parent terms: is a myofibrillar myopathy
Evidence codes: IAGP association of genotype and phenotype

Genes annotated directly (1):
- UNC45B (unc-45 myosin chaperone B): IAGP from ClinVar; IAGP from OMIM; IAGP from ClinVar PMID:25741868
